# Thymic Epithelial Tumor

Organism: Rattus norvegicus
Source: Rat Genome Database disease ontology annotations
Evidence codes: ISO sequence orthology

Genes annotated directly (1):
- Gtf2i (general transcription factor II I): ISO from CTD PMID:24974848

Identifier: DOID:9000048
Synonyms: Epithelial tumor of thymus; Thymoma, adult
Parent terms: is a Thymus Neoplasms; is a Glandular and Epithelial Neoplasms
